Curated gene-disease associations, DisGeNET
Organism: Homo sapiens
Each line gives the genes, then the name.

DRD4, S100B -> Oppositional Defiant Disorder
INPPL1 -> Opsismodysplasia
POMC -> Opsoclonus-Myoclonus Syndrome
ND4, ND6 -> Optic Atrophies, Hereditary
OPA1, DNM1L, OPA3 -> Optic Atrophy 1
CACNB4 -> Optic Atrophy Spastic Paraplegia Syndrome
PAX6 -> Optic Disk Disorders
PAX6 -> Optic Nerve Hypoplasia, Bilateral
CAPN1 -> Optic Neuritis
IFNA2 -> Optic Neuropathy, Ischemic
NR2F1 -> Optic atrophy, intellectual disability syndrome
EDN1, LEP -> Oral Ulcer
LTF -> Oral candidiasis
MEIS2 -> Oral cleft
NEK1 -> Oral-facial-digital syndrome, type 2
EFNB1 -> Orbital separation excessive
INS -> Organic Brain Syndrome, Nonpsychotic
INS -> Organic Mental Disorders, Psychotic
KRAS, HRAS, NRAS -> Organoid Nevus Phakomatosis
OTC -> Ornithine carbamoyltransferase deficiency
BMP4 -> Orofacial cleft
OFD1, C2CD3 -> Orofaciodigital Syndrome I
TMEM231 -> Orofaciodigital syndrome 3
TCTN3 -> Orofaciodigital syndrome 4
DDX59 -> Orofaciodigital syndrome 5
TBC1D32 -> Orofaciodigital syndrome 9
OFD1 -> Orofaciodigital syndrome type1
UMPS -> Orotic aciduria
WDPCP -> Orstavik Lindemann Solberg syndrome
PLD2 -> Orthomyxoviridae Infections
SLC6A2 -> Orthostatic intolerance
FOS, TRIM37 -> Osteitis Fibrosa Disseminata
HPGD, SLCO2A1 -> Osteoarthropathy, Primary Hypertrophic
MET, TBC1D32 -> Osteofibrous Dysplasia
CRTAP -> Osteogenesis Imperfecta Type VII
SERPINF1 -> Osteogenesis Imperfecta, Type VI
ANO5 -> Osteogenesis imperfecta, Levin type
IFITM5 -> Osteogenesis imperfecta, type 5
P3H1 -> Osteogenesis imperfecta, type VIII
FGFR1 -> Osteoglophonic dwarfism
